TG(18:1(9Z)/18:4(6Z,9Z,12Z,15Z)/22:5(4Z,7Z,10Z,13Z,16Z))
Homo sapiens, Harmonizome dataset HMDB Metabolites of Enzymes

Link: http://www.hmdb.ca/metabolites/HMDB50193
Set type: metabolite
Association: protein-metabolite associations by manual literature curation
Measurement: association by literature curation

Genes (34):
APOA1, APOA4, APOA5, APOB, APOC3, APOE, CD36, CEL, CES1, CETP, CPT1A, CPT1B, CPT2, DGAT1, DGAT2, LIPA, LIPC, LIPE, LIPF, LIPG, LPL, MGLL, MOGAT1, MOGAT2, MOGAT3,
MTTP, P4HB, PLB1, PNLIP, PNLIPRP1, PNLIPRP2, PNPLA3, PNPLA4, SLC27A1
